# renal arterial system

Organism: Mus musculus
Source: Alliance of Genome Resources curated wild-type expression
Aspect: anatomical structure

Genes expressed here (6):
- Cdh11 (cadherin 11): (TS28, RNA in situ)
- Jag1 (jagged 1): (TS21, RNA in situ) PMID:21491542
- Acta2 (actin alpha 2, smooth muscle, aorta): (TS22, immunohistochemistry) PMID:21181199
- Aqp1 (aquaporin 1): (TS22, immunohistochemistry) PMID:21181199
- Heyl (hairy/enhancer-of-split related with YRPW motif-like): (TS23, RNA in situ)
- Nkx3-1 (NK3 homeobox 1): (TS23, RNA in situ); (TS23, RNA in situ) PMID:10415359

Further genes annotated to more specific terms (48):
- Actc1 (actin, alpha, cardiac muscle 1)
- Akr1b7 (aldo-keto reductase family 1, member B7)
- Angpt2 (angiopoietin 2)
- Carmn (cardiac mesoderm enhancer-associated non-coding RNA)
- Cd34 (CD34 antigen)
- Cldn5 (claudin 5)
- Cldn6 (claudin 6)
- Clu (clusterin)
- Cpm (carboxypeptidase M)
- Csrp1 (cysteine and glycine-rich protein 1)
- Depp1 (DEPP1 autophagy regulator)
- Efnb2 (ephrin B2)
- Egfl7 (EGF-like domain 7)
- Fblim1 (filamin binding LIM protein 1)
- Fbn1 (fibrillin 1)
- Gsn (gelsolin)
- Itgav (integrin alpha V)
- Kcnj8 (potassium inwardly-rectifying channel, subfamily J, member 8)
- Kdr (kinase insert domain protein receptor)
- Lrp2 (low density lipoprotein receptor-related protein 2)
- Mgp (matrix Gla protein)
- Myh11 (myosin, heavy polypeptide 11, smooth muscle)
- Myl9 (myosin, light polypeptide 9, regulatory)
- Nuak1 (NUAK family, SNF1-like kinase, 1)
- Ostf1 (osteoclast stimulating factor 1)
- Pald1 (phosphatase domain containing, paladin 1)
- Pecam1 (platelet/endothelial cell adhesion molecule 1)
- Postn (periostin, osteoblast specific factor)
- Procr (protein C receptor, endothelial)
- Ptp4a3 (protein tyrosine phosphatase 4a3)
- Rassf9 (Ras association (RalGDS/AF-6) domain family (N-terminal) member 9)
- Reln (reelin)
- Ren1 (renin 1 structural)
- Rgs5 (regulator of G-protein signaling 5)
- Slc14a1 (solute carrier family 14 (urea transporter), member 1)
- Sox18 (SRY (sex determining region Y)-box 18)
- Sox7 (SRY (sex determining region Y)-box 7)
- Synpo (synaptopodin)
- Tek (TEK receptor tyrosine kinase)
- Tes (testin LIM domain protein)
- Tgfb1i1 (transforming growth factor beta 1 induced transcript 1)
- Thbd (thrombomodulin)
- Thsd4 (thrombospondin, type I, domain containing 4)
- Tie1 (tyrosine kinase with immunoglobulin-like and EGF-like domains 1)
- Tpm2 (tropomyosin 2, beta)
- Vim (vimentin)
- Wnk4 (WNK lysine deficient protein kinase 4)
- Zfp87 (zinc finger protein 87)

Identifier: EMAPA:31436
Parent terms: part of urinary system
Child terms with annotated genes: renal medullary arterial system (16); interlobular artery (11); arcuate artery (13); renal artery (38)
